Leber congenital amaurosis 14
Homo sapiens, Rat Genome Database disease ontology annotations

A Leber congenital amaurosis that has material basis in mutation in the LRAT gene on chromosome 4q31.

Identifier: DOID:0110188
Synonyms: LCA14; LRAT-RELATED CONDITION; LRAT-RELATED DISORDERS
Parent terms: is a autosomal recessive disease; is a retinitis pigmentosa; is a Leber congenital amaurosis
Evidence codes: EXP inferred from experiment; IAGP association of genotype and phenotype; ISS sequence or structural similarity

Genes annotated directly (2):
- ABCA4 (ATP binding cassette subfamily A member 4): IAGP from ClinVar PMID:10958761
- LRAT (lecithin retinol acyltransferase): EXP from CTD; IAGP from ClinVar; IAGP from OMIM; 7 more
